Organism: Mus musculus
Source: miEAA, GO Annotations indirect mature

microRNAs (9):
mmu-miR-212-3p, mmu-miR-7b-5p, mmu-miR-292a-5p, mmu-miR-216a-5p, mmu-miR-181b-5p, mmu-miR-290a-5p, mmu-miR-142a-3p, mmu-miR-96-3p, mmu-miR-216b-5p

microRNA set: myeloid dendritic cell activation (GO:0001773)
